Organism: Homo sapiens
Source: Harmonizome dataset COSMIC Cell Line Gene Mutation Profiles
Set type: cell line
Association: gene-cell line associations by mutation of gene in cell line
Measurement: gene mutation by data aggregation

Genes (444):
NSD3 ZSCAN18 MBD6 GPT2 ZNF85 DLG2 PSD2 VPS13C RB1CC1 DPH5 AOX1 COL1A2 BRD1 TMEM74 SLC27A3 NCF1 KLC3 KLHL36 PRSS23 SDK2 PARP14 FRMPD1 PUS7L WDR62 GRIN2D
RAD51AP1 EXT1 ANKRD11 MTMR10 COLGALT2 PARD3B BLK EXOC2 ABCA6 TNRC18 MEX3D NRAS MYBPC2 CD276 SLC26A7 MVD TTC24 DDX41 TRIM33 EIF3A FERMT3 KCNAB2 KDM4B KPNA3 SERPINA3
FXYD1 FSD1 ACOT11 RSPRY1 TIMM50 RPRD2 POLM FAHD1 TEX101 MRPL54 NUBPL DNAH17 LIAS CHPF2 ADAM17 TSC2 TAS1R2 SETD6 NMRK2 MYOZ3 FANCA GALNS CDH3 ZZEF1 COL22A1
TSHZ1 PVRIG CYP2A6 LRP5 HVCN1 NUDT18 UHMK1 MIA2 HORMAD2 KIAA1328 SLC47A1 ETS2 OR4C3 MGAT4C MYO7B RPS16 THSD7B ZNF669 RGS3 NDC80 PHF21A ST8SIA6 GFUS TNFRSF1B CEP70
PLK3 MTBP HLA-C KNTC1 SCIN CEP170B BRWD1 IGSF3 CPAP BLZF1 SEPTIN1 RHOBTB2 UQCRC2 KRT78 RETSAT ACSL6 PAAF1 HOXA6 USP47 SNRNP200 RTL5 CCNB1IP1 IRS4 LEMD3 ANKHD1
AXIN2 B4GALNT3 CLNK DIXDC1 KMT2D GGTLC2 RP1L1 SMC4 CRY2 SHARPIN PRDM10 CNGA3 GLB1L3 MSI1 IL11RA GPR18 FARP2 MMP25 MUC12 MATN4 LMTK3 ANKHD1-EIF4EBP3 ANO7 TBC1D30 USP28
IGFBPL1 TSPYL1 NECAP2 MAP3K15 FBXW10B GYG2 PCNX2 PLEKHH1 ZNF175 SETD2 IFNL2 DDX12P ATP10B PAH WDR47 EPHB3 NR4A2 SPG11 TFCP2L1 ERAP1 ANKRD30B PTEN ITGA7 PJA2 FBXO3
CARD9 ZFP41 DNAH8 SENP5 MRPL11 DRC11 CDH6 ITSN1 TINAG EPHA7 ITGAX SAFB2 RPS2 SYNE2 COL12A1 ZNF814 LAMTOR1 BBS9 COL1A1 P2RX2 OBI1 LAMA1 PTPRB CD248 GNPAT
FAM186B CAND2 KIAA1549 WFDC8 SGSM2 TRIOBP COL2A1 PPP1R7 KCNS3 GEM MYOM2 ZDHHC4 A2ML1 MYCL LTBP4 RNF130 DGAT2L6 CCT6A CEP152 WDR72 UBA2 PAOX XIRP2 NIPSNAP3A PLEKHH3
COL6A6 APOA4 STUB1 CIRSR TRPV1 NCKAP5 KRTAP6-3 FOLH1B BCLAF1 SMTN MAG ZNF229 JPH4 KRTAP10-4 FBXO7 TTN ADAR AK2 GALK1 ANO4 ENPP4 SLC25A41 TTC5 GPR155 GPR180
HIVEP3 XCL1 SLC4A2 PATL1 OR4A15 HSPA6 TMEM131L VWF CLDN18 LNPEP PRRC2C MUC5B DPF1 DPPA2 MED1 KERA UEVLD ADCY6 VWA2 ZFP90 DCHS2 CACNA1A BCAR1 OSBPL5 MFSD2A
LOXL1 IFT38 RAP1GDS1 NKAPL GALK2 FRYL DRD2 TAB1 OR2AG1 SORL1 EPSTI1 PEAR1 STAC3 ITPR1 EIF5 MICALL1 HRNR MUC5AC UVRAG GAS2L2 DCAF4L1 NUFIP2 EMC6 SLC36A3 ADAM33
SHOX2 ALDH16A1 SPATA16 USP53 KRTAP4-6 SPECC1L PDS5B ABCA9 NBPF12 CSMD1 COX18 DNAH10 TRRAP TTLL5 KRT5 PDE4B TP53 PRAMEF11 IP6K1 TRIO IL17RB CCDC144A HDAC4 THNSL2 ACOT12
HSD17B4 LMAN1L FOXK2 TENM4 HSP90AA1 MIEF2 TMEM37 ZNF687 RHBDD1 TCP10L3 OR2AP1 MCF2L SLC22A8 FAM90A1 CD274 KLC1 ATAD3C IARS2 ZNF432 STRIP1 PDE8A CHRNB1 ULK4 UNC5CL GOPC
CELSR3 CAVIN4 CEMIP2 SLC22A10 NUP210 CAMK2D ANKRD36 RTF2 SLC45A4 ATP10A ADHFE1 PSMB11 PSD3 ZNF852 GAL ZBED4 APOB LCA5 SRGAP2 PPM1B SMARCC1 ATPAF2 TRIB3 PPFIBP2 DCTN3
ATP13A5 POLRMT AMDHD2 DSEL PRRC1 OSBP2 CCZ1 TBX21 HMGXB3 PAMR1 HOXC8 H4C6 C1QTNF8 FRMD6 RIF1 MUC17 PLEC ATG2B MMP15 BOLA3 ARHGEF10L ASB17 FEM1C ARMCX5 PSG8
ATP11C MLLT6 TEX14 OR51M1 OBSCN WWC3 YBX1 MRFAP1 KCNK1 XRCC6 AKAP6 SDAD1 ANGEL1 PTK6 PLEKHG3 MCTP1 PGM3 BOLL MYLK SIK3 LRFN2 CRYBG2 CEP350 RYR3 KMT2C
CHRNA4 PLA2G15 CACNA1C BIN2 SPTA1 PIGP NYNRIN E2F1 ITGA5 CROCC IQCE KDM5B AMH KCTD10 AKAP8 HPD CDH23 MYD88 DNAH11

Gene list: KY821
